# regulation of axon extension involved in axon guidance

Organism: Macaca mulatta
Source: Gene Ontology annotations
Aspect: biological process
Evidence codes: IEA electronic annotation

Any process that modulates the frequency, rate or extent of axon extension involved in axon guidance.

Genes annotated directly (3):
- PLXNA3 (plexin A3): involved in, IEA
- PLXNA4 (plexin A4): involved in, IEA
- SEMA3A (semaphorin 3A): involved in, IEA

Further genes annotated to more specific terms (4):
- MEGF8 (multiple EGF like domains 8)
- VEGFA (vascular endothelial growth factor A)
- DSCAM (DS cell adhesion molecule)
- BMPR2 (bone morphogenetic protein receptor type 2)

Identifier: GO:0048841
Parent terms: is a regulation of axon extension
Regulates: regulates axon extension involved in axon guidance
Child terms with annotated genes: positive regulation of axon extension involved in axon guidance (4)
